Actinidia chinensis var. chinensis: curated Gene Ontology annotations
Source: UniProt-GOA
Evidence codes: EXP inferred from experiment; IDA direct assay; IEP expression pattern; IPI physical interaction; ISS sequence or structural similarity

3-dehydroquinate synthase activity (molecular function, GO:0003856)
- DHQS (3-dehydroquinate synthase, chloroplastic): enables, IDA PMID:23916589

NAD binding (molecular function, GO:0051287)
- DHQS: enables, IDA PMID:23916589

UDP-xylosyltransferase activity (molecular function, GO:0035252)
- F3GGT1 (Cyanidin 3-O-galactoside 2''-O-xylosyltransferase FGGT1): enables, IDA PMID:21175894

acyltransferase activity (molecular function, GO:0016746)
- AT1 (Alcohol acyltransferase 1): enables, ISS
- AT16 (Alcohol acyltransferase 16): enables, IDA PMID:21450321
- AT9 (Alcohol acyltransferase 9): enables, ISS

cyanidin 3-O-galactosyltransferase activity (molecular function, GO:0102454)
- F3GT2 (Flavonol 3-O-glucosyltransferase F3GT2): enables, IDA PMID:21175894
- F3GT1 (Anthocyanidin 3-O-galactosyltransferase F3GT1): enables, IDA PMID:21175894; enables, IDA PMID:29057484

cysteine-type endopeptidase activity (molecular function, GO:0004197)
- ACT1A (Actinidain): enables, EXP PMID:18442249

endochitinase activity (molecular function, GO:0008843)
- CEY00_Acc04863 (Endochitinase): enables, ISS

flavonol 3-O-glucosyltransferase activity (molecular function, GO:0047893)
- F3GT2: enables, EXP PMID:21175894

identical protein binding (molecular function, GO:0042802)
- DHQS: enables, IDA PMID:23916589

metal ion binding (molecular function, GO:0046872)
- DHQS: enables, IDA PMID:23916589

methionine adenosyltransferase activity (molecular function, GO:0004478)
- SAM3 (S-adenosylmethionine synthase 3): enables, ISS
- SAM2 (S-adenosylmethionine synthase 2): enables, ISS
- SAM1 (S-adenosylmethionine synthase 1): enables, ISS

oxidoreductase activity, acting on paired donors, with incorporation or reduction of molecular oxygen, with 2-oxoglutarate as one donor, and the other dehydrogenated (molecular function, GO:0050498)
- LDOX (Anthocyanin synthase): enables, IDA PMID:30912865

protein binding (molecular function, GO:0005515)
- MYB123 (Transcription factor MYB123): enables, IPI with UniProtKB:A0A2R6QE26 PMID:30912865
- BHLH42 (Transcription factor BHLH42): enables, IPI with UniProtKB:A0A2R6PN00 PMID:30912865

alcohol metabolic process (biological process, GO:0006066)
- AT1: involved in, ISS
- AT16: involved in, IDA PMID:21450321
- AT9: involved in, ISS

anthocyanin-containing compound biosynthetic process (biological process, GO:0009718)
- F3GGT1: involved in, IDA PMID:21175894
- F3GT2: involved in, IDA PMID:21175894
- F3GT1: involved in, IDA PMID:21175894; involved in, IDA PMID:29057484; involved in, IDA PMID:30912865
- LDOX: involved in, IDA PMID:30912865

chorismate biosynthetic process (biological process, GO:0009423)
- DHQS: involved in, IDA PMID:23916589

fruit ripening, climacteric (biological process, GO:0009836)
- AT1: involved in, ISS
- AT16: involved in, IEP PMID:21450321
- AT9: involved in, ISS

positive regulation of DNA-templated transcription (biological process, GO:0045893)
- MYB123: involved in, IDA PMID:30912865
- BHLH42: involved in, IDA PMID:30912865
- MYB1 (Transcription factor MYB1): involved in, IDA PMID:28919902

positive regulation of anthocyanin biosynthetic process (biological process, GO:0031542)
- MYB123: involved in, IDA PMID:30912865
- BHLH42: involved in, IDA PMID:30912865
- MYB1: involved in, IDA PMID:28919902

response to ethylene (biological process, GO:0009723)
- AT1: involved in, ISS
- AT16: involved in, IEP PMID:21450321
- AT9: involved in, ISS

extracellular region (cellular component, GO:0005576)
- KWL1 (Kiwellin): located in, ISS
- CYT1 (Cysteine proteinase inhibitor 1): located in, ISS

nucleus (cellular component, GO:0005634)
- MYB123: located in, IDA PMID:30912865
- BHLH42: located in, IDA PMID:30912865
- MYB1: located in, IDA PMID:28919902; located in, EXP PMID:29203778
